Organism: Homo sapiens
Source: ChEA3 tissue library, lymphatic
Content: genes co-expressed with the factor in samples of this tissue

Co-expressed genes (300):
TAF13, ETF1, TDRP, AIG1, HSPA9, HEXB, SEC22C, FAM168B, MRPL32, INSIG1, EMC8, DNAJC1, ARL1, MMUT, COPS4, BMERB1, LTAP1, IARS2, PGRMC1, ZMPSTE24, NGRN, SAR1A, DCUN1D4, TARS1, PGRMC2,
FAM162A, FAM114A1, ODR4, MORF4L2, PRDX4, AVEN, CCT2, CRLS1, NUDT9, STBD1, PLPP1, SLC25A4, PRELID3B, DNAJC25, TCAIM, FAM47E-STBD1, SPSB1, TM2D2, NADK2, SWI5, LLNLR-285B5.1, POLR2C, B4GALT2, ETFA, AK3,
SLC25A25, SLC39A1, LRP3, FAM174A, GOLPH3, DPCD, GSTO1, DUSP3, SPR, ZFAND1, ACSS2, DDX1, RPL23, CDC37L1, NT5C3B, CYP51A1, TRIAP1, ATP1B3, KDELR2, MATCAP2, RMDN1, HSD17B4, RPL26L1, TCP1, VAMP7,
BNIP3, UAP1, DDO, ACAT1, MRPL20, CTC-359D24.3, MGST2, DHX32, CENPS, TXN, TMEM70, CNIH1, ARL13B, RFK, HAX1, CETN2, NUDT12, ARG2, MSMO1, PEX19, UGDH, MRFAP1, OPN1SW, GDI2, HIBADH,
CAMK2N1, MAPK6, RAB17, CCT6A, BAG1, CYB5D1, PLAAT3, MYDGF, GPRASP2, SETD7, CISD1, CKB, STX3, PLA2G12A, CD151, RPS27L, ZDHHC9, GGCT, PAIP1, MSRB2, RAB1A, TMEM14C, FH, TWF1, TPST1,
HNRNPH2, DYNLT3, ASS1P5, SRPRB, TMCO1, HADHB, GRPEL1, TOMM20, ZNF625, ERGIC3, UFL1, CABLES1, HABP4, NDUFS5, SCP2, IQCK, KLHDC2, HSBP1, RP11-574F21.3, OR8B6P, UBE2H, AK4, ALDH1B1, DNAJC12, GDF15,
GBE1, ZBTB6, RAB4A, ATG3, CCDC77, MRPL45, NARS1, GSTA4, KLHDC9, LACTB, TLCD5, MRPS35, TP53INP2, PWP1, ABAT, TMEM167B, TMEM126A, RHEBP1, ACO1, ACOT1, ANAPC13, GGH, RRAGA, ENOPH1, TYRP1,
BNIP3L, IL17D, PDCL3, TMEM14A, SERTAD3, GADD45B, PRDX6, INHBB, HSDL2, MIMS2, MANF, ECHS1, CDC42EP5, FUNDC2, TRIM16, NACA, MARCHF5, MPZL1, FGF2, HSD17B14, CFAP263, PSMC2, ADH5, EMC2, MAOA,
SQSTM1, MGST3, NDUFS4, HSPB6, RTCB, CLDN5, WDR53, AZGP1P1, NDUFAF2, BP-2171C21.4, SNTB2, TMEM9, RRM2B, UTP15, MARCHF2, PLAA, B4GAT1, TSPAN6, TSEN34, CLDN12, PPIC, TSKU, ARFGAP3, PDIA5, SCRN3,
ARPC1A, TMEM54, PRXL2C, DCAF6, TMEM205, PDCD6IPP1, ZCCHC14, GLMP, DMRTA1, CYB5D2, SIRT1, MACROD1, BTBD1, DCST2, GADD45G, KDSR, SLC1A1, RPS11, MTMR12, COQ10B, PAK1IP1, RETSAT, CHCHD3, DHRSX, RAB11A,
DAD1, HADHA, RP11-111K18.1, AZGP1P2, NDUFS2, SLC39A6, BCAP31, BPNT2, KB-1269D1.8, PPA2, WSB2, LARP1B, CBS, CCZ1, SPTSSA, TIMM17A, PEBP1, SMIM13, RMND1, RP11-405A12.1, LRRC20, MLPH, TOMM70, BTD, TXNRD3,
TMEM237, SRXN1, OSCP1, UQCRC2, ISCA1, ARF4, CDKN1A, TM7SF2, RNF11, DRC4, FBXO17, AMACR, MORN4, PNMA6B, BOK, EMCN, LAMP1, YIF1A, AP1AR, DHRS7B, CTNNA1, PRDX2, PPP2CB, CEP170B, DDX21

Transcription factor: CEBPG (CCAAT enhancer binding protein gamma)
